Set: Familial Treacher Collins syndrome
Species: Homo sapiens
Database: Enrichr library Rare Diseases GeneRIF ARCHS4 Predictions
Set type: genes associated with a disease
Resource: https://www.ncbi.nlm.nih.gov/gene/about-generif

Genes (200):
DNAAF5, TIMM13, EIF3B, NASP, PDAP1, RPL35, H2AX, UHRF1, BTF3, RAN, UNG, DHX9, CDCA2, PA2G4, KHDRBS1, CDT1, NPM3, NCAPH, SNRPB, LMNB2, SMARCD1, POP7, HNRNPF, UBE2S, CCT4,
TUBB4B, SNRPD2, TUFM, HNRNPD, RPS2, PKMYT1, GADD45GIP1, MCM7, GPATCH4, SMARCA4, CCT7, KHSRP, RUVBL1, RRS1, POLD1, MYBL2, HNRNPM, NT5DC2, NHP2, KPNB1, IPO4, MRPL12, RUVBL2, JPT2, RPS15,
SKP2, CKS1B, MIS18A, DHX37, UQCRH, ILF3, CAD, PHB1, PPRC1, CCNB1, TOMM22, CBX1, NME1, DCTPP1, HASPIN, TRMT112, PRMT1, SPINDOC, RPL22, URB2, TPX2, PPM1G, RPL14, SYNCRIP, GRWD1,
ATAD3A, KIF2C, PDCD11, SNRPA, SF3B3, U2AF2, CTPS1, CDCA5, MCM5, ZMYND19, RPS7, DDX54, ALYREF, SNRPF, RAD54L, RPS17, NME2, NOLC1, PES1, RANBP1, STOML2, PARP1, IMPDH2, MCM4, E2F1,
ICMT, PAICS, TROAP, LSM4, RPL36, MRPL37, RPL29, CDC20, GINS2, TWNK, NCAPG2, DHFR, SSRP1, MTHFD1, MRPL4, RPL36A, SRM, PTBP1, CLSPN, RPLP0, FBL, MRPS34, NUP205, HDGF, DNMT1,
GEMIN4, RPSA, NUP62, SEPHS1, TRIM28, SHMT2, FOXM1, CDC25A, PPP1R14B, SERBP1, PLK1, MCM3, FEN1, RCC2, SMARCC1, TCF3, EIF5A, CBX2, PPIA, PGAM5, RPL35A, HMGB3, CHEK1, PFAS, CDC6,
CCT3, CCNA2, IGF2BP1, MRPL11, WDR5, RFWD3, TOMM40, TMEM201, NCAPD2, NOC2L, AURKA, ESPL1, MRTO4, RRP1B, PCNA, SMPD4, VARS1, ERH, RPS23, CCDC86, AURKB, HCFC1, RCC1, HNRNPA1, STIP1,
C1QBP, CDCA4, RPL8, MYBBP1A, IPO5, RPL12, TEAD4, TICRR, RNASEH2A, RPS10, BANF1, INCENP, PRPS1, KIFC1, RPL18, AHCY, KIF4A, PELP1, RPS5, MCM2, CHAF1A, HNRNPAB, RPL7A, SNRPD3, TRAP1
